Organism: Mus musculus
Source: miEAA, miRTarBase mature

microRNAs (2):
- mmu-miR-743b-3p
- mmu-miR-743a-3p

microRNA set: Zswim6
